Organism: Nakaseomyces glabratus CBS 138
Source: Gene Ontology annotations
Aspect: molecular function
Evidence codes: IEA electronic annotation

Genes annotated directly (1):
- CAGL0F08239g: enables, IEA

GO term: 2-octaprenyl-6-methoxyphenol hydroxylase activity
Catalysis of the reaction: 2-methoxy-6-(all-trans-octaprenyl)phenol + H+ + NADPH + O2 = 2-methoxy-6-all-trans-octaprenyl-1,4-benzoquinol + H2O + NADP+.
Identifier: GO:0008681
Parent terms: is a oxidoreductase activity, acting on paired donors, with incorporation or reduction of molecular oxygen, NAD(P)H as one donor, and incorporation of one atom of oxygen
